microRNA set: EPHA1
Species: Homo sapiens
Database: miEAA, miRTarBase mature

microRNAs (12):
- hsa-miR-1277-5p
- hsa-miR-190a-3p
- hsa-miR-223-5p
- hsa-miR-297
- hsa-miR-335-5p
- hsa-miR-3924
- hsa-miR-5011-5p
- hsa-miR-511-3p
- hsa-miR-520d-5p
- hsa-miR-524-5p
- hsa-miR-567
- hsa-miR-656-3p
